FACT complex
Canis lupus familiaris, Gene Ontology annotations

A histone chaperone complex that facilitates nucleosome disassembly and reassembly upon DNA or RNA polymerase passage.

Identifier: GO:0035101
Synonyms: Facilitates chromatin transcription complex
Parent terms: is a transcription elongation factor complex; part of chromatin
Aspect: cellular component
Evidence codes: IBA biological aspect of ancestor; IEA electronic annotation

Genes annotated directly (3):
- TONSL (tonsoku like, DNA repair protein): colocalizes with, IEA
- SSRP1 (structure specific recognition protein 1): part of, IBA; IEA
- SUPT16H (SPT16 homolog, facilitates chromatin remodeling subunit): part of, IEA; IBA
